4-(N-Nitrosomethylamino)-1-(3-pyridyl)-1-butanone
Homo sapiens, Enrichr library Metabolomics Workbench Metabolites 2022

Set type: enzymes and proteins linked to a metabolite
Resource: https://www.metabolomicsworkbench.org/

Genes (10):
CYP2D6, CBR3, CYP2A7, HSD11B1, CYP1A1, CYP2A6, CYP3A4, CYP2A13, CYP2E1, CBR1
